GO term: regulation of cell fate commitment
Species: Homo sapiens
Database: Gene Ontology annotations
Description: Any process that modulates the frequency, rate or extent of cell fate commitment. Cell fate commitment is the commitment of cells to specific cell fates and their capacity to differentiate into particular kinds of cells. Positional information is established through protein signals that emanate from a localized source within a cell (the initial one-cell zygote) or within a developmental field.
Identifier: GO:0010453
Parent terms: is a regulation of developmental process; is a regulation of cellular process
Regulates: regulates cell fate commitment
Child terms with annotated genes: negative regulation of cell fate commitment (10); positive regulation of cell fate commitment (14); regulation of cell fate specification (19); regulation of T-helper 17 cell lineage commitment (15)
Aspect: biological process
Evidence codes: IDA direct assay

Genes annotated directly (2):
- BMP4 (bone morphogenetic protein 4): involved in, IDA PMID:18823971
- GDF3 (growth differentiation factor 3): involved in, IDA PMID:18823971

Further genes annotated to more specific terms (38):
BRD2, BRD4, CD69, CHD3, CHD4, DKK1, EP300, ESRP1, FGF2, FZD7, GATAD2A, GATAD2B, HDAC1, HDAC2, IL12B, IL12RB1, IL23A, IL23R, JAK3, LGALS1, LOXL3, MBD3, MESP1, MIR1-1, MIR133A1,
MIR206, MIR208A, MTA1, MTA2, MTA3, OPA1, RBBP4, RBBP7, SOX17, STAT5A, TBX21, TNFSF18, WNT3A
